GOBP_MOTOR_NEURON_MIGRATION
Homo sapiens, MSigDB 2026.2.Hs, GO biological process

motor neuron migration

Exact source: GO:0097475

Members (5):
DAB1 LHX1 NRP1 RELN VEGFA
